regulation of flagellated sperm motility
Gallus gallus, Gene Ontology annotations

Any process that modulates the frequency, rate or extent of flagellated sperm motility.

Identifier: GO:1901317
Parent terms: is a regulation of cilium movement involved in cell motility; is a regulation of reproductive process
Regulates: regulates flagellated sperm motility
Child terms with annotated genes: positive regulation of flagellated sperm motility (2)
Aspect: biological process
Evidence codes: IBA biological aspect of ancestor; IEA electronic annotation

Genes annotated directly (3):
- CFAP206 (cilia and flagella associated protein 206): involved in, IBA; IEA
- KIF9 (kinesin family member 9): involved in, IEA
- TPPP2 (tubulin polymerization promoting protein family member 2): involved in, IEA

Further genes annotated to more specific terms (2):
- PRDM14 (PR/SET domain 14)
- CFAP69 (cilia and flagella associated protein 69)
